peptidyl-cysteine S-trans-nitrosylation
Homo sapiens, Gene Ontology annotations

Transfer of a nitric oxide (NO) group from one cysteine residue to another.

Identifier: GO:0035606
Synonyms: cysteine to cysteine nitrosylation; cysteine-to-cysteine transnitrosylation; S-transnitrosylation
Parent terms: is a peptidyl-cysteine S-nitrosylation
Aspect: biological process
Evidence codes: IDA direct assay; ISS sequence or structural similarity

Genes annotated directly (2):
- GAPDH (glyceraldehyde-3-phosphate dehydrogenase): involved in, ISS
- S100A9 (S100 calcium binding protein A9): involved in, IDA PMID:25417112
